GO term: regulation of organelle assembly
Species: Aspergillus nidulans FGSC A4
Database: Gene Ontology annotations
Description: Any process that modulates the frequency, rate or extent of organelle assembly.
Identifier: GO:1902115
Parent terms: is a regulation of organelle organization; is a regulation of cellular component biogenesis
Regulates: regulates organelle assembly
Child terms with annotated genes: regulation of spindle assembly (2); positive regulation of organelle assembly (3); regulation of autophagosome assembly (4)
Aspect: biological process
Evidence codes: IEA electronic annotation

Genes annotated directly (1):
- ANIA_05815 (aurora family serine/threonine-protein kinase): involved in, IEA

Further genes annotated to more specific terms (6):
- ANIA_01545 (protein phosphatase 2A regulatory subunit CDC55)
- ANIA_02874 (uncharacterized protein)
- ANIA_03752 (putative TBC domain protein)
- ANIA_06978 (Ran guanyl-nucleotide exchange factor rcc1)
- ANIA_09467 (protein phosphatase 2A regulatory subunit RTS1)
- cdcA (phosphoprotein phosphatase CDC14)
